Organism: Saccharomyces cerevisiae S288C
Source: Alliance of Genome Resources disease annotations
Evidence codes: IEA electronic annotation

Associated genes (28):
- AI4 (intron-encoded DNA endonuclease aI4): marker via orthology, IEA based on Mt-co1 (Rno)
- AI5_ALPHA (intron-encoded DNA endonuclease aI5 alpha): marker via orthology, IEA based on Mt-co1 (Rno)
- COR1 (ubiquinol--cytochrome-c reductase subunit COR1): implicated via orthology, IEA based on UQCRC1 (Hsa)
- COX1 (cytochrome c oxidase subunit 1): marker via orthology, IEA based on Mt-co1 (Rno)
- ECM10 (Hsp70 family ATPase ECM10): marker via orthology, IEA based on Hspa9 (Rno)
- ENO1 (phosphopyruvate hydratase ENO1): marker via orthology, IEA based on Eno2 (Rno)
- FOL2 (GTP cyclohydrolase I): implicated via orthology, IEA based on GCH1 (Hsa), Gch1 (Rno)
- FPR1 (peptidylprolyl isomerase FPR1): marker via orthology, IEA based on Fkbp1a (Rno)
- GLR1 (glutathione-disulfide reductase GLR1): marker via orthology, IEA based on Gsr (Rno)
- HMX1 (Hmx1p): marker via orthology, IEA based on Hmox1 (Rno)
- HOG1 (mitogen-activated protein kinase HOG1): implicated via orthology, IEA based on Mapk8 (Rno)
- IME4 (mRNA (N6-adenosine)-methyltransferase): implicated via orthology, IEA based on Mettl3 (Mmu)
- MAS1 (mitochondrial processing peptidase): implicated via orthology, IEA based on UQCRC1 (Hsa)
- MRK1 (putative serine/threonine protein kinase MRK1): marker via orthology, IEA based on Gsk3a (Rno)
- PDE2 (3',5'-cyclic-nucleotide phosphodiesterase PDE2): marker via orthology, IEA based on Pde1b (Rno)
- POR1 (porin POR1): marker via orthology, IEA based on VDAC1 (Hsa)
- POR2 (putative porin POR2): marker via orthology, IEA based on VDAC1 (Hsa)
- RIM11 (serine/threonine protein kinase RIM11): marker via orthology, IEA based on Gsk3a (Rno)
- SMF1 (divalent metal ion transporter SMF1): implicated via orthology, IEA based on Slc11a2 (Rno)
- SMF2 (divalent metal ion transporter SMF2): implicated via orthology, IEA based on Slc11a2 (Rno)
- SMF3 (putative divalent metal ion transporter SMF3): implicated via orthology, IEA based on Slc11a2 (Rno)
- SSA1 (Hsp70 family ATPase SSA1): implicated via orthology, IEA based on HSPA1A (Hsa)
- SSA2 (Hsp70 family chaperone SSA2): implicated via orthology, IEA based on HSPA1A (Hsa)
- SSA3 (Hsp70 family ATPase SSA3): implicated via orthology, IEA based on HSPA1A (Hsa)
- SSA4 (Hsp70 family chaperone SSA4): implicated via orthology, IEA based on HSPA1A (Hsa)
- SSC1 (Hsp70 family ATPase SSC1): marker via orthology, IEA based on Hspa9 (Rno)
- UGA1 (4-aminobutyrate transaminase): marker via orthology, IEA based on Abat (Rno)
- VPS30 (beclin 1): marker via orthology, IEA based on Becn1 (Rno)

Further genes annotated to more specific terms (99):
- AMD2 (putative amidase)
- TEL1 (DNA-binding protein kinase TEL1)
- DNM1 (dynamin-related GTPase DNM1)
- RRD1 (peptidylprolyl isomerase RRD1)
- YUH1 (ubiquitin-specific protease YUH1)
- VPS41 (Vps41p)
- ABP1 (Abp1p)
- SNO4 (glutathione-independent methylglyoxalase family protein)
- HRT3 (SCF ubiquitin ligase complex subunit HRT3)
- VPS27 (ESCRT-0 subunit protein VPS27)
- FZO1 (mitofusin)
- VPS34 (phosphatidylinositol 3-kinase VPS34)
- INP52 (phosphatidylinositol-3-/phosphoinositide 5-phosphatase INP52)
- PSD1 (phosphatidylserine decarboxylase 1)
- SOD2 (superoxide dismutase SOD2)
- GTT2 (glutathione transferase GTT2)
- MIX17 (Mix17p)
- SSE2 (adenyl-nucleotide exchange factor SSE2)
- PGI1 (glucose-6-phosphate isomerase)
- VPH1 (H(+)-transporting V0 sector ATPase subunit a)
- SYH1 (Syh1p)
- YPK9 (putative acid anhydride hydrolase)
- STV1 (H(+)-transporting V0 sector ATPase subunit a)
- VPS13 (membrane morphogenesis protein VPS13)
- ARC18 (Arc18p)
- INP53 (phosphatidylinositol-3-/phosphoinositide 5-phosphatase INP53)
- RRN3 (rDNA-binding RNA polymerase I transcriptional factor)
- NUS1 (ditrans,polycis-polyprenyl diphosphate synthase)
- TIF4631 (translation initiation factor eIF4G)
- VPS35 (retromer subunit VPS35)
- NHX1 (bifunctional K:H/Na:H antiporter NHX1)
- APL4 (AP-1 complex subunit gamma)
- NHP10 (Nhp10p)
- SOA1 (Soa1p)
- HDA1 (histone deacetylase HDA1)
- RPT2 (proteasome regulatory particle base subunit RPT2)
- THI73 (Thi73p)
- RRD2 (peptidylprolyl isomerase RRD2)
- SPC2 (signal peptidase complex subunit SPC2)
- ARK1 (serine/threonine protein kinase ARK1)
- SFA1 (bifunctional alcohol dehydrogenase/S-(hydroxymethyl)glutathione dehydrogenase)
- DAL5 (allantoate permease)
- CDC11 (septin CDC11)
- SMY2 (Smy2p)
- GRX1 (dithiol glutaredoxin GRX1)
- KSS1 (mitogen-activated serine/threonine-protein kinase KSS1)
- ATP6 (F1F0 ATP synthase subunit a)
- NMA111 (Nma111p)
- OGG1 (8-oxoguanine glycosylase OGG1)
- HSP33 (glutathione-independent methylglyoxalase family protein)
- SEC22 (SNAP receptor SEC22)
- SHS1 (septin SHS1)
- HSP31 (glutathione-independent methylglyoxalase)
- SDH1 (succinate dehydrogenase flavoprotein subunit SDH1)
- SOD1 (superoxide dismutase SOD1)
- TNA1 (Tna1p)
- IKS1 (protein kinase IKS1)
- SYP1 (Syp1p)
- RGD2 (GTPase-activating protein RGD2)
- YAK1 (serine/threonine protein kinase YAK1)
- SDH9 (succinate dehydrogenase SDH9)
- YIF1 (protein transporter YIF1)
- HMG1 (hydroxymethylglutaryl-CoA reductase (NADPH) HMG1)
- PRK1 (serine/threonine protein kinase PRK1)
- CNE1 (calnexin)
- SEC18 (AAA family ATPase SEC18)
- ATG9 (autophagy protein ATG9)
- FRE7 (putative ferric-chelate reductase)
- INP51 (phosphoinositide 5-phosphatase INP51)
- PGK1 (phosphoglycerate kinase)
- HSP60 (chaperone ATPase HSP60)
- MIP1 (DNA-directed DNA polymerase gamma MIP1)
- PEP5 (tethering complex subunit PEP5)
- SWA2 (auxilin-like protein SWA2)
- YHR022C (uncharacterized protein)
- POL30 (proliferating cell nuclear antigen)
- PPH21 (phosphoprotein phosphatase 2A catalytic subunit PPH21)
- BUD17 (putative pyridoxal kinase BUD17)
- SNF1 (AMP-activated serine/threonine-protein kinase catalytic subunit SNF1)
- YNR064C (epoxide hydrolase)
- ATG7 (Atg7p)
- COX10 (protoheme IX farnesyltransferase)
- HSP32 (glutathione-independent methylglyoxalase family protein)
- SPT15 (TATA-binding protein)
- GRX2 (dithiol glutaredoxin GRX2)
- SIR2 (NAD-dependent histone deacetylase SIR2)
- SCH9 (serine/threonine protein kinase SCH9)
- GEM1 (ERMES complex Ca(2+)-binding regulatory GTPase GEM1)
- ARH1 (NADPH-adrenodoxin reductase)
- FUS3 (mitogen-activated serine/threonine-protein kinase FUS3)
- HMG2 (hydroxymethylglutaryl-CoA reductase (NADPH) HMG2)
- BNI4 (Bni4p)
- CDC3 (septin CDC3)
- PBP1 (Pbp1p)
- RUB1 (NEDD8 family protein RUB1)
- BUD16 (putative pyridoxal kinase BUD16)
- HSF1 (stress-responsive transcription factor HSF1)
- AKL1 (serine/threonine protein kinase AKL1)
- PPH22 (phosphoprotein phosphatase 2A catalytic subunit PPH22)

Disease: Parkinsonism
A movement disorder that is characterized by disturbances of balance, gait and posture.
Identifier: DOID:0080855
Synonyms: autosomal dominant juvenile Parkinson disease; autosomal dominant juvenile parkinsonism; Autosomal Recessive Juvenile Parkinson Disease; Autosomal Recesssive Juvenile Parkinsonism; Chromosome 6 Linked Autosomal Recessive Parkinsonism; EPDF
Parent terms: is a movement disease; is a basal ganglia disease
Child terms with annotated genes: X-linked female-restricted neurodegenerative disorder with Parkinsonism and cognitive impairment (1); Lewy body dementia (2); Parkinson's disease (114)
